Organism: Homo sapiens
Source: GenCC gene-disease validity submissions

Genes (1):
- RGS9BP (regulator of G protein signaling 9 binding protein): definitive (autosomal recessive, G2P) PMID:14702087 PMID:19818506; strong (autosomal recessive, PanelApp Australia) PMID:14702087 PMID:19818506

Disease: prolonged electroretinal response suppression 2
Identifier: MONDO:0958190
